Gene list: rio
Organism: Homo sapiens
Source: Harmonizome dataset GeneRIF Biological Term Annotations
Set type: biological term
Association: gene-biological term associations from literature-supported statements describing functions of genes
Measurement: association by literature curation

Genes (9):
- AKT1 (AKT serine/threonine kinase 1)
- BSCL2 (BSCL2 lipid droplet biogenesis associated, seipin)
- GSTM1 (glutathione S-transferase mu 1)
- GSTM3 (glutathione S-transferase mu 3)
- GSTP1 (glutathione S-transferase pi 1)
- GSTT1 (glutathione S-transferase theta 1)
- RIOK1 (RIO kinase 1)
- TGFA (transforming growth factor alpha)
- TP53 (tumor protein p53)
